OTX2 (orthodenticle homeobox 2) (part 3 of 8)
Homo sapiens, GTRD 20.06

Method: at least one ChIP-seq meta-cluster of the factor in the promoter, -1000 to +100 bp from the transcription start site

Bound genes, continued:
AC018742.1, CASQ1, DISP1, CWF19L2, ABCF3, LINC00533, ARL2, ABCB11, ENSG00000250634, ZBED11, B3GNT9, LMTK2, SERAC1, RNU4-31P, GABPB1, AL132857.1, SMC3, LOC100310782, HYCC2, RABGGTB, CD320, ENSG00000280356, TNNT2, TTC32, BRINP3-DT,
AKR7L, MLF2, ZNF16, RNU2-34P, SLU7, LRRC52-AS1, RASSF8, AC004080.2, MYO5B, GRK7, OSMR, MKNK1-AS1, IFT54, ZNF770, CDHR1, AC239868.3, AP006333.1, HAGH, ZNF503, SLCO5A1, ENSG00000281808, RAD9A, UBE2W, SPAG16, AC097658.2,
ENSG00000235121, SEMA4G, ZFAND2AP2, NTM, LPIN3, NOP9, MIMS2, NDUFS8, HIKESHI, PECR, GABRA5, APOO, ENSG00000274579, SNRPB2, ZFAND3, PRKD2, SEPTIN12, LINC00941, POLD4, HDHD5-AS1, ENSG00000228825, DARS1, ENSG00000264589, DCAF17, PPM1K,
ENSG00000236535, NR4A2, LINC01864, VCF1, MTND5P23, SNORA3A, TNFSF18, CCT6B, LOC124902727, ARID1A, SNAP47, RCBTB2, AF230666.2, PHLDB1, TACC1, ENSG00000279322, TLE2, ENSG00000272195, SLC39A1, DHX36, CC2D2B, GBP1, SNORD21, ENSG00000261496, TBR1,
FMC1, CACNG4, COL12A1, ENSG00000257763, CCDC69, TMEM184B, ARHGAP31, SEC14L1, MRPL51, ENSG00000258457, PCGEM1, RBL1, LETM2, PCDH9, MRPS21, ST6GALNAC2, LRIG3-DT, PPARGC1B, JAGN1, MIR5087, ENSG00000230091, WNT2B, DNAI4, MCAT, AP006287.2,
USP3-AS1, AL121901.1, KRTAP5-AS1, AC007349.2, FUBP1, HCG22, YWHAH-AS1, ENSG00000261348, ZFP3-DT, BCAR3, AC083843.2, PPP1R9A, FGF12-AS2, DDX46, AL513314.1, CENPBD1P, NFIB-AS1, DNAJC5B, TRIM27, SH3BGR, CCNJL, PPM1G, PHF23, ZIC5, RBM28,
MIR8063, DUBR, ENSG00000250603, SGIP1, HCG25, FGF22, ARHGAP23, AL355490.2, FAM184A, MYL12A, ZNF77, ENSG00000243479, GAS2L1, VWC2L, RNU5E-9P, HM13-AS1, ENSG00000229664, RNF170, PIGM, GOSR1, ALDH1A3, NOL4, ENSG00000258677, ENSG00000258128, ENSG00000218274,
LOC124905258, SOX9, LINC02511, VLDLR-AS1, ENOPH1, LINC02596, ZAR1L, TMEM150A, C6orf62, CENPS-CORT, TMEM25, ZFYVE16, RNU4-41P, GGTA1, MEGF8, EIF6, DOCK7-DT, ENSG00000234041, PES1, PI4KB, RN7SL178P, ELP2, ZEB2-AS1, MYOG, ENSG00000280187,
ATP11B, SLC25A19, ATP6V0E1, TIPRL, MSC-AS1, AC113331.1, MTUS1-DT, SMIM36, RHOBTB1, CLDN18, FRMD4B, TMEM252-DT, BTN2A2, AC004160.1, ULK2, ENSG00000256073, AL354811.1, ENSG00000213888, ZSCAN9, ENSG00000225039, SMIM15, AIG1P1, RN7SKP286, ZNF577, PTPRS,
CELA2A, ENSG00000249572, RNU6-193P, SNF8, AL357140.2, DDX50, LTBP1, KANSL1L, MEA1, HELT, ENSG00000278072, ENSG00000120709, SNHG26, ENSG00000225850, TAP2, ENSG00000262879, RN7SL559P, GAB2, AC096920.1, HSD17B12, MIEF1, UBLCP1, PNKD, CCND1, FOLH1,
MLST8, ALPK2, PHLDB2, TUBA4A, HRAS, HADHB, RAB29, KYAT3, THADA, NDUFS7, AL353740.1, ENSG00000258754, SLC29A1, UHRF1, AC103739.2, RPS3AP55, RPS13P4, F11, RNY4, ACTR5, RNU6-62P, ENSG00000267416, CETN3, AC026316.2, DNAH2,
SEZ6, SMPD2, ENSG00000283189, ENSG00000224460, ENSG00000278893, VPS37A, ZNF396, GUCA1C, ZSCAN30, CTDNEP1, LINC01504, C10orf143, HNRNPU, NUTM2B-AS1, AGAP2, WNT8B, ENSG00000280684, AL450344.1, EBF3, SLC14A1, AC024909.1, AKNAD1, CA1, LINC02408, PLS1,
ENSG00000280198, DUSP18, BSN-DT, AC004241.4, MAN2A2, PKD2L2, ENSG00000249981, CIAO2A, GNB4, AL136172.1, TBC1D20, RPS6, JAZF1, LHX1, ENSG00000243027, ZNF674, GTPBP8, WDR83, TRAJ32, AC018680.1, AC009163.4, AL354950.1, MPG, SLC22A6, ZNF341-AS1,
CDCA2, ENSG00000272762, HP1BP3, ALKBH8, PSMA2, ZFP28, PKD1, SYAP1, FLG-AS1, ZNF586, CDNF, AC095059.1, ANKRD13C-DT, ADGRF1, ENSG00000249112, HSPBAP1, ZNF667, TMCC1, SLC25A38, SHLD2, TIMM21, ENSG00000259285, AC079313.2, YWHAQ, PIP5KL1,
CABP5, RNA5SP49, RHOJ, HAUS6, AC092140.1, TWF2, SLC35B3, UXS1, PART1, ENSG00000279555, ENSG00000232912, ENSG00000280103, SPAG6, TMPO-AS1, STBD1, NUPR1, ENAH, LRRC15, SPTSSB, AL691482.3, NF1, TRNAU1AP, PSMG2, CTC1, ATP1B1,
TAFA2, PCDH10-DT, ENSG00000236073, LINC01224, STXBP5, AC118755.1, RNU6-1258P, CNGA3, TMEM52B, VRK3, CREB5, LOC100419553, PRMT9, GALNT9, RNY1P2, CLTC, MCUR1, PACRGL, CISH, CACNB2, ENSG00000224027, SMR3B, AC127496.2, HLA-J, ENSG00000273049,
OLIG1, CLOCK, PPP2R5D, EXOSC2, ENSG00000239443, STAP2, DYNLT4, TPMT, PAPOLG, SRSF12, RGS6, SLX4IP, TBC1D25, ENSG00000256083, DTYMK, ACOX1, E2F3, ENSG00000249673, SMC4, MUS81, ZNF823, RBFADN, OR7E14P, PLCD4, ENSG00000225126,
ENSG00000223458, TNKS, ENSG00000261227, FRAT2, AGPAT4, RNU6-383P, ENSG00000004866, CDK5, MIR25, ENSG00000225264, PTGER1, TRPS1, AL117378.1, CRACR2A, LOC124900531, NME9, PLD1, RWDD1, TMEM91, CARS2, NCOA1, ENSG00000256148, PATL1, MORN3, PTPRA,
UTP14A, COXFA4L2, CENPI, SECISBP2, PRIMA1, AC104758.5, AGAP1-IT1, DUSP8, THBS3, PDE6D, ASL, KATNAL2, AC022903.1, STIP1, ZMYND12, RGP1, TMCC3, LINC01471, HELQ, Z98949.3, ASTILCS, AC010735.2, VPS13A, EIF5, TIMM10B,
GPR3, SLC25A42, RDXP3, CNTN3, ZSCAN22, RNU6-1115P, H2AC16, H2AC25, ENSG00000260103, USP33, ATPAF2, MBLAC1, NUS1, CIMAP3, CREB3L2-AS1, ENSG00000283590, HIF1A, AC040914.1, GAN, ENSG00000236269, C1orf52, AC079305.3, AC073848.1, TEKT3, ENSG00000241754,
TPRXL, ZNF880, PUS7L, LOC101927825, BCAS3, AP001172.1, KIAA1143, AP000936.1, ENSG00000227671, PDCD6IP, BTG3-AS1, CTSL, AKT2, EXOSC8P1, ENSG00000226580, ENSG00000233836, ACAD9, ENSG00000217801, ENSG00000236636, OXSM, ENSG00000272172, ENSG00000253991, PER1, MCM5, PLA2G12A,
ZNF362, USP38, DBF4, TMEM123-DT, PLK1, ZNF90, TUBGCP3, MPST, DBNDD1, CATIP, CTBP1-AS, RBM24, CPSF1, ZBTB35, NPTN-IT1, ATG9B, CEP15, NUDT12, ENSG00000279190, ATOH8, ZNF496, USP46, CLDN19, H1-10, RND2,
TMEM109, AC093382.1, AL353803.4, FAM86EP, AP001160.2, PLXDC2, PPP1R15A, AL359232.1, MGLL, PRPH, ENSG00000283422, ENSG00000268186, GUCD1, IZUMO1, ENSG00000258064, NMT2, SNORA17A, UBL5, NSUN3, GTPBP1, LY6G5C, ENSG00000279407, IBA57-DT, STAG3L5P, HCFC1R1,
VSNL1, KLHL12, TRAJ37, ROBO4, HOOK2, DZIP1L, ENSG00000264834, SLC35A3, FCGRT, PGR, ENSG00000214189, ZDHHC3, IQCE, TRAJ33, MIR4791, SP7, RNA5SP158, TTC38, MYO1E, AD000671.3, SYT7, TMEM9, AC002470.1, TSPO, GAPVD1,
RASAL3, PTENP1, COG8, NME4, ENSG00000272617, LINC01235, GOLGB1, AC079305.1, PSMA7, WDR45B, KRTCAP2, STEAP3, JRKL, PDZD11, NADSYN1, PHYHIP, ZNF593, DUSP2, MND1, AC100788.1, RPL21P130, ACOT8, IQGAP2, PRRC2B, RFTN1,
ENSG00000278484, SEPTIN9, OIP5, AC131009.2, ENSG00000145075, SNORA3B, CDC50B, HARS2, RNU6-89P, ADAMTSL5, SPRING1, ENSG00000254791, C19orf12, ENSG00000231579, OLFM2, COL1A2, DIDO1, LINC02213, ENSG00000255292, CEP78, HAPSTR2, MIR6781, CYC1, DDX51, SDK2-AS1,
ZKSCAN8, MBP, NFATC2, ARRB1, EEF1DP7, EBF4, TGFBI, PGP, ENSG00000277809, ARSL, HEY1, AC097478.3, VBP1, LOC102723305, ENSG00000268400, AC074044.1, OSBPL1A, SLC43A2, SDCBPP1, GALNT1, C6orf118, AC079447.1, LOC100419318, ENSG00000204904, LRCH1,
HSD17B14, TRIM68, RNU6-724P, SLC7A11-AS1, RAP2B, RBM19, AC008040.5, LINC01721, SYNJ2BP-COX16, AL596087.3, SORBS3, ENSG00000215447, AC007342.1, CNPY1, ENSG00000239911, SOCS2-AS1, CCN5, SNHG17, ISL1-DT, ZNF461, SUGCT-AS1, DKK2, LRSAM1, APEX1, ENSG00000267751,
RBMS1, GIP, CCDC15, EYA2, ENSG00000233806, ZBTB10, TEX41, AC062004.1, TSLP, RNU6-559P, HSPB2-C11orf52, EMILIN3, EPC1-AS1, NOLC1, TUBA1B, MIR378A, AL162713.1, TAMM41, RADX, ZMYM2, UGDH, EMBP1, ENSG00000279799, TSHB, TMEM132B,
NDNF, ENSG00000228056, SMIM30, IQSEC1, PPP2R5E, AC023509.3, WNT11, SMO, SUV39H1, LINC00870, CSPP1, ITGA3, LOC105377672, PSMB6, LOC101929178, RCHY1, RPL36AP20, AL645941.3, OVOS2P, HCN3, MHENCR, LINC01876, SLC35A4, ZNF212, SV2C,
CNPY2, AC026202.2, SMIM19, STAT2, GMPPA, EFCAB7, ENSG00000223791, ENSG00000263369, SIK3, LSM14B, MAMSTR, LOC105379100, CES4A, SRRM3, MCOLN1, PLEKHF1, IFNLR1, RABGEF1, ENSG00000241556, TGFB2, TARS3, BIRC3, STK11, SPACA6, NBPF1,
MIR4638, MKI67, ERCC4, ENSG00000240914, H2BC13, LYRM1, RPL28, OR5I1, DNAJB11, MRPL46, LMBR1, SELENOO, HARS1, RN7SL144P, ENSG00000233547, PKIG, SLITRK3, LINC00051, SRI, HDHD2, SEC23B, HDLBP, EMSY-DT, DNAAF6, GOPC,
FLT1, ENSG00000279641, PDZD2, ENSG00000241946, DDR1, ZNF492, CCDC92, ENSG00000240790, UBC, AC008395.1, CRISPLD2, ARHGEF38, MRPS22, ENSG00000224323, ENSG00000260338, STAC, SNORA62, SHCBP1, MIR367, KYAT1, AP003498.1, CRMP1, AC105384.1, ZNF695, KCTD19,
RNU6-1286P, CORO2A, GGN, SCG3, NEK5, TDRP, NEXMIF, NPM2, FENDRR, DDIT4, H2BC17, MIA2-AS1, AKAIN1, OPTN, TMEM50B, ZNF283, HIGD1A, NR2E1, ZBTB2, MSX2, EME1, CHFR, NPHP4, ENSG00000248101, TRBV20-1,
SEC13, NKX2-2, CHD1L, C1QL1, SEMA3C, RASA1, ENSG00000279846, PRMT6, AC090517.2, AC092127.1, GCDH, GALNTL6, ENSG00000224961, KPNA2, ZNF165, SNORD25, SPARC, ENSG00000279609, RN7SKP128, DCBLD2, SNORD45C, ENSG00000273654, AC013733.1, MBIP, GCA,
IL1A, SPMIP8, ARHGAP6, ENSG00000258210, KLLN, TSPAN33, ENSG00000268133, H2BC5, ENSG00000264296, UTP4, FAM193B, CCND3, NOTCH1, METTL8, ALG8, AL139002.1, LSAMP, F3, CCDC60, PTPRQ, SAPCD2, ZNF684, ENSG00000168852, TMEM78, CCDC33,
AC013652.2, ENSG00000226608, ENSG00000279056, LOC101927164, BLOC1S6, MTRES1, DIAPH3-AS1, AC089998.4, LINC00570, RBM45, CDKL1, ENSG00000261487, RACK1, CCL18, RTN4RL2, LOC124903956, PCARE, ENSG00000272772, CENPB, COX20, POU3F1, ENSG00000245059, HLA-DOA, SNORD35B, NAP1L4,
VTI1B, IRF7, CLDN23, ENSG00000279679, LINC01414, ENSG00000277288, ENSG00000266397, ERI2, NR2C1, EFCAB11, PROCA1, TXNRD2, ENSG00000204422, POGZ, COLGALT2, KRR1, L2HGDH, LRRC14, AC245014.1, ENSG00000197182, GRIFIN, AC100778.2, LINC01687, G3BP2, ZNF320,
RNA5SP369, H2BC20P, ARHGEF18, S1PR1, MIR3678, LOC124902752, AC015795.1, PDE2A, MYO3B, FAM21EP, ITK, EMCN, ENSG00000274500, ENSG00000241990, RASGRP3, CFAP418, MIR4727, EIF2AK3, SYT10, SRSF3, MC3R, SNAPC5, ACAA2, EPB41L4B, LOC101927557,
NUCB2, ENSG00000258186, AC079414.1, MIR4525, PRICKLE3, FAM86HP, RRN3, ZBTB45, RAB3GAP1, ENSG00000267261, AC131934.1, C11orf24, MAP7, ENSG00000228506, CTSH, U2AF2, SNORD70, CRKL, ENSG00000229498, ZNF649, LZTS2, LINC01036, DLX5, LOC105376440, SETDB1,
LOC105370103, TAF4, PAQR4, NUDCD1, CDC37L1, TM4SF18, BIN3, LOC124900553, MLLT10P2, AC034198.2, YAP1-DT, PAX6, CCP110, MAF1, ZNF551, HCG27, ELK1, AC128707.1, MON2, TBC1D14, RUFY1-AS1, ZNF174, ETV1, IDH3B, ZNF480,
C1QTNF1, RABL3, ZSCAN5A, NPY1R, FIG4, SYPL2, MIR4428, GALNT13, MLNR, PNN-AS1, LINC02614, KCNG4, ENSG00000253535, LOC105373496, OR7E102P, GRN, TRRAP, ENSG00000280367, ENSG00000234281, CALR, POLR2J2, PANO1, CALU, ENSG00000256377, ISCA1,
PPP1R21, SLC43A3, ENSG00000232202, RNH1, ENSG00000280262, CCT6A, SIK2, AL020997.2, RNA5SP186, WASF2, PGLS, LINC02371, LNCMB1, LINC01877, HK2, RRS1, ENSG00000249293, GOLGA2, SORL1, BTG2-DT, UPRT, AL691459.1, NOP56P2, ENSG00000277408, SMPD3,
HSPA5, CAPN15, TRPC7-AS2, RAD21, SNHG12, DNAJC12, ENSG00000271949, SRP14P5, ENSG00000261431, KIAA1586, LINC01770, CENPN, AC010761.5, RHBDF1, C9orf40, MSRA, AC008115.3, TRIM33, RSPH1-DT, SOBP, ABCA11P, AL161669.3, CXCR4, GBX2, MTR,
NOMO3, AC093702.1, MRPL47, PRDM4, LINC02275, P4HB, PLEKHS1, POU6F1, FADS1, AC092802.3, ENSG00000264116, HIST1H3B, HDAC8, LINC01817, FSTL3, OIP5-AS1, TYW5, USP54, CIDEB, ENSG00000274321, ENSG00000257345, PPP2R3B, LOC124900376, TEX264, MYO19,
COL15A1, ERCC6, AL352977.1, SLK, CLK2, ACTR10, ZNF621, ARPC5, MIR6821, ZNF286A, CENPS, WRNIP1, DNAJC8, RDH13, UNC79, LINC01445, TMEM35B, ENSG00000235790, ENSG00000271707, AC138904.3, NMBR, DNAJB14, PIGF, NDUFB2-AS1, EGLN1,
ENSG00000259354, PET100, MBLAC2, FLVCR2-AS1, IFT52, MAPKBP1, ENSG00000186047, TRIM3, SGPP1, DHX34, ENSG00000275387, GOT1, ENSG00000203531, AC034206.1, NANS, NMB, ENSG00000276208, DDX41, KHDC1, ENSG00000244211, TXLNG, CHUK, VGLL4, LINC02291, EXD3,
ENSG00000224758, CC2D1B, ITFG2-AS1, LOC101927495, ODAD4, NMI, LOC124904116, RPS17P11, ENSG00000232739, TRIM36, AC109462.2, RPS19BP1, AL021393.1, TEX53, BDKRB2, JPT2, RN7SL863P, SLC38A12, CD6, NDUFB1, DLGAP5, CIRSR, SLC1A7, ENSG00000270344, CCDC171,
AC023115.1, ENSG00000273189, AL049597.2, ENSG00000230084, MAP4K4, AL034550.1, ZNF655, VWCE, ENSG00000229104, LIX1L, RNU6-143P, MTATP6P16, UBA52, FANCB, ABHD16A, OTUB1, CYB5D2, ROPN1, AL357314.1, SAP30BP, TFDP2, COPB1, FLII, LINC00993, CDK2,
NUDT19, LOC105377198, ENSG00000283156, ENSG00000259931, AC018946.1, RPUSD2, ENSG00000255105, CTCF, ENSG00000257126, TMPOP2, ENSG00000279725, TTTY15, ABHD17A, MXI1, RMND5B, ADCY1, FN3KRP, NRGN, ENSG00000279013, MORC2, KCNJ5, DPYS, IQCB1, ADAP2, CRISP1,
WDR25, GNB2, ATP8B4, ENSG00000255104, MTERF3, HNRNPAB, AC026620.1, HLA-C, AJAP1, SEC11C, RABAC1, TRMT6, PIN1, 7SK, RAP1A, MAFG, ENSG00000267506, AL161640.1, TFB2M, SPIN4, ENSG00000232073, TMEM161B, RN7SL162P, NRBF2, CXADR,
C1RL-AS1, MRPL14, AL138895.1, RN7SL761P, AC025154.1, BRMS1L, PID1, RNY4P37, ENSG00000236519, OCIAD2, AC105094.2, PPIAP63, LINC00970, AC010327.5, NGF, PAIP2B, AL663074.1, CREB3L1, UBAP2, ENSG00000229358, ENSG00000259929, CD72, ZNF674-AS1, EVA1CP1, ARF3,
DCT, KHNYN, AL512604.3, ENSG00000233483, LINC02756, NDUFC1, GALM, C2CD5, MDFI, ARL6IP1, LOC124900439, KLHDC2, SELENOP, XBP1, ENSG00000272692, LINC03052, ENSG00000258746, AL008635.1, ZNF124, SDHAP3, KCTD5, AC008406.2, ENSG00000232320, TBC1D15, DNM3,
MTHFS, CCNG2, ZNF782, KIF1B, RNU7-65P, PPFIA2, ENSG00000223586, C1orf56, ENSG00000271443, ITCH, ENSG00000245904, GLDC, SRSF11, GLS2, AC087277.2, SNHG16, SMARCAD1, SEC23A-AS1, AK1, PPA2, AC026471.1, COX15, TCOF1, PLEKHM1, RUVBL1,
BRCA1, LINC02236, TMED7-TICAM2, ZBTB24, PDLIM5, CNOT6L, CHD3, NUDT7, ABHD18, SPACA3, RNF7, DCLRE1C, ARB2A, PDIA6, CRIP3, LOC124906348, ZNF766, RNVU1-14, AC073964.1, TUBB, ENSG00000225194, LINC02386, SLC30A6-DT, RWDD2B, ENSG00000229539,
SNORA61, AL359317.1, AL157400.5, CMC4, AC011495.3, BNC2, PIGL, HSPB6, IGSF3, ENSG00000271888, TP53I13, ENSG00000228144, SALL2, ANO7, MRPS24, LIN28A, SPON1, AC073530.1, SMAD1, NOG, RCAN1, NICN1, AC005597.1, LOC105370887, SNCAIP,
LOC100288241, ENSG00000262587, MIPOL1, KCNJ13, SCARB1, ENSG00000261459, NAP1L2, CREB3L4, CCT5, LAPTM4B, VASN, HSPA5-DT, ENSG00000262728, KNTC1, DYM, NBPF19, MIR4436A, CHRNB2, TAS2R10, AC046130.2, ENSG00000230068, CHORDC1, PRDX2, RNU6-106P, LARGE2,
AL355073.1, FADD, RNF123, MOSPD1, UTY, MRAP-AS1, MIR4695, AC011455.1, LEPROTL1, AC005592.1, KCND1, SCN7A, ENSG00000240454, PPIL6, DMRT3, CLGN, C16orf95, SCD, LINC01206, MYOM2, MIR130A, KRT80, ENSG00000225422, ENSG00000224776, MAK16,
RASGRF1, MTCP1, RAB8B, ENSG00000253777, ULBP1, CT69, KCNIP4, MIR5588, ABHD14A-ACY1, CMTM5, TSHZ2, ALDH7A1P1, ZFP37, PCSK1, ENSG00000279221, MIR135B, ENSG00000257951, LINC01348, ENSG00000119812, RPS24, G3BP1, RPSAP70, RNU2-28P, HDAC3, ENSG00000258086,
ABCD2, KBTBD12, CCDC170, CACNA1D, LOC100420020, E2F3-IT1, MAGEB18, DRC7, CDCA4, ENSG00000236993, ENSG00000253549, ENSG00000262660, AMPH, ESCO2, ENSG00000214796, AC025287.2, MIR548AL, KCNIP1-AS1, GALNT17, PLAG1, CHST10, ZNF845, SKA1, ACKR1, GRIK1,
LOC100288208, SLC28A3, AL049836.2, LOC124904242, AC087430.1, ENSG00000279689, NCK1-DT, MIR6827, MLYCD, TRAPPC2L, PPP1R37, AC004771.3, IPO8, ADSS2, ENSG00000265257, SOX2-OT, ABCG1, SPACA9, RNF8, DCPS, LRP1B, RAPGEF4-AS1, DPY19L2P4, AL139383.1, XRCC1,
RBCK1, DVL3, IL33, PLEKHA8, GPSM2, AL391834.1, ZNF773, SLC25A40, MOB4, AP001266.2, GAS1, ANKRD34C-AS1, EBLN2, EIF1P5, ENSG00000258653, ENSG00000227509, ZWINT, GABPB2, CLYBL, TRIM80P, ADRA1A, MOCS2, RAPGEF6, CAMSAP3, SLC38A9,
RELL1, CRTAP, ANKRD17-DT, ENSG00000224079, POLR2M, AL139286.2, HOXA11-AS, ENSG00000281348, ABCA1, AC012456.2, ANKDD1A, ENSG00000230434, NDUFS4, LINC02684, RN7SL440P, MT-ATP8, HERC5, SLC12A5, DHX32, KRTAP3-1, PDZRN3-AS1, LINC01409, AC004233.3, TMEM231, STARD5,
BASP1-AS1, TMEM126A, BDP1, AL591503.1, SENP8, HSD3B7, MYH3, AC078795.1, ODF1, PCYT1A, ENSG00000186184, GORAB-AS1, CYLD, ENSG00000225670, NSMCE2, ZMAT5, AC017083.1, TULP3, AC015802.4, ENSG00000232342, ENSG00000257052, DOK5, TJP2, CSNK1A1, ENSG00000232354,
CD19, PIGA, RFX1, GOLGA5, KLHL21, AC009486.1, CKLF-CMTM1, TMC6, ZMYM3, CDR2, AC114803.1, FERD3L, RNU6-1308P, RN7SL552P, AGTPBP1, NSD3, RAB40B, MUCL1, DPP8, LOC102724877, TMC1, AC090246.1, GCK, NDUFA2, CIT,
DYNC2LI1, MIR4488, DDX17, GRIP1, ENSG00000230866, MTBP, MBNL1, CROCCP3, SCAF1, AC092422.1, TXK, MIR6835, AC026191.1, AC008738.1, H2AC13, SCLY, RNU6ATAC36P, ATP6V0A2, HNRNPA3P8, CAPN10-DT, RPSAP31, SPCS3-AS1, CBL, ENSG00000280160, SEMA6B,
ENSG00000229815, HAVCR2, DLX2, AP003066.1, SNORD60, SLC9A5, ENSG00000272933, AP2A2, ENSG00000225334, COBLL1, MOSPD2, AC096649.1, CNTN6, UPF3A, SLC39A7, GLE1, RNU6-566P, PPP1R7, LINC01435, E2F6, GFUS, UFL1, TRAF7, SMYD3, SERPINB10,
ATP9B, PYM1, TPP2, MT2A, CD24, BAAT, ENSG00000224069, ZNF143, PCSK4, RN7SL638P, MIR4458HG, ENSG00000223416, C22orf42, LINC01933, NCAPD2, HID1, ENSG00000268784, GPR39, DHRS4L1, FAM228B, NDUFV2, SNORA16A, LOC105371789, KCNJ6, SACK1D,
AC010654.1, TMEM184A, ARHGAP8, RPP38, LYSMD1, HMGB1, C17orf75, GRB14, LINC01465, VTRNA2-1, ENSG00000205414, MTMR10, ENSG00000259669, ENSG00000283151, PPWD1, C9orf43, PKIA, LINC02927, SPINK5, CLDN1, ENSG00000223653, NDUFA10, ENSG00000254638, GTF2E1, EIF1,
CYB5R3, REX1BD, IKBKB, TSN, MEAF6, TRIM23, DPPA3, S1PR5, TMEM106B, SEMA6A, ATRAID, NEIL3, TSNARE1, CNTRL, ACVR1C, ZNF574, SLC26A6, ENSG00000227398, RTN3, APBB2, PTPN4, MMP10, TNRC18, TMEM63C, AC079866.2,
ALG9, STARD9, CDCA7, GGCT, SMAGP, STX3, CAMTA2, AC117465.1, ANKIB1, RPS21-DT, TSPAN15, LOC124902888, MT-RNR2, NR0B2, ENSG00000256248, GFRA2, FAM221A, DDC, NOVA1, NAA30, MAML3, TSPYL4, TMEM131, SEPTIN7P9, TRAJ38,
AFDN, WHRN, ANO4, ENSG00000226693, FAR1, PDXP, AC027682.6, GLYATL1-AS1, RPS2P46, GATA4, MMP11, SLC20A2, AL139807.1, RASSF8-AS1, WDR48, MEGF11, STX1A, IP6K2, ENSG00000223298, DIS3, MAN1C1, POM121, CORO1A, KCTD9, CAP1P1,
AP001107.5, FTO, RUNDC3A, MPHOSPH10, ALB, ERP29, POLK, CFAP157, ENSG00000225940, RAB35, AC114488.3, MIR1243, DUSP14, AC005740.4, SEM1, TMEM86A, RAB9A, CTIF, PIK3CA-DT, ENSG00000258813, ZNF567, GRM6, SPOUT1, ATIC, COA6-AS1,
ENSG00000234323, ZNF284, ATP5F1C, FAM131B, PEX5L, ENSG00000237990, DYNLL1, CT62, MTMR9, DDX6, AC211476.2, TSPAN31, RHOBTB2, SLC66A3, MMADHC-DT, ENSG00000278144, TLCD1, PTPN6, ZNF45, ENSG00000263082, OR5J7P, SNX16, ENSG00000237637, RBMS3, MCHR1,
SVOPL, ENSG00000242267, PMEL, PTCH2, NRL, C1RL, ZNF626, FMO5, LINC00689, ENSG00000275134, AC024075.3, TFAP2C, CFTR, RAB11AP2, AC139718.2, UPF1, POP7, ENSG00000248778, RNU6-495P, WASHC4, ZNF468, TSPAN16, ENSG00000277217, ENSG00000230813, ENSG00000261235,
ACBD3, AC092669.1, FZD10, RN7SKP299, CHD6, CCNG1, IFTAP, CIAPIN1, AC093117.1, MIR3143, RN7SL736P, MB21D2, AL049833.1, HLA-B, AC015813.1, MIR210, METTL22, LINS1, ATG4C, RAD51AP2, PTOV1-AS1, PISD, ZNF813, TRGV4, SHF,
PPP3CC, ENSG00000260000, PKM, ENSG00000257905, ACTN3, ZNF607, MOB3A, SYT8, RN7SL824P, ZNF484, C4orf46, ZNF692, INTS14, TSPAN3, CNST, SHLD3, NDUFS1, GULP1, MID1IP1, FAXDC2, ENSG00000228782, RNMT, ENSG00000236378, MTCO3P12, RNU6-1300P,
FBXO9, NTAN1, ENSG00000280063, ENSG00000274310, AC093607.1, LOC101929268, EBNA1BP2, COPA, CTDP1, AL160163.1, ZNF606, SQOR, TENM4, ENSG00000260317, RRP8, BMPR2, SPPL3, EFCAB6-DT, ENSG00000238221, HSBP1, GRK4, PREX2, ENSG00000215380, KIF18A, ACSL4,
TRAPPC3, CCDC28B, AC100791.3, MIR618, LINC01516, GAD2, DCAF4, ENSG00000277830, LINC01508, ENSG00000251535, SCAP, CEBPB-AS1, AL392183.1, OBI1-AS1, ABHD8, ENSG00000279257, CS, NRXN3, PLCB3, HNRNPK, ENSG00000236172, ENSG00000229273, DHRS1, ZNF528-AS1, SH2D5,
RETSAT, ENSG00000243024, MAP3K11, AC097534.1, AC011700.1, BTBD17, TAF6, SLC75A1, ENSG00000274760, ZNF485, COA5, RABGAP1, MICU2, CFAP43, RGS16, LINC01708, AL592431.1, TPT1, UPP2-IT1, ZYX, RCE1, SLC25A3P1, GID8, UQCRQ, ZBED5-AS1,
ENSG00000228807, GALE, GNPNAT1, CDAN1, ARL9, ENSG00000167774, FKBP2, STK24, MRPS12, ZNF627, AC078883.2, AC009133.4, NKAPP1, C1orf21-DT, FAM86KP, KIRREL2, AC006157.1, ZDHHC11, AC092966.1, SIPA1, RNA5SP257, CATSPERB, NDUFAF1, ENSG00000283554, AXIN2,
CANT1, TAB2, TSTD3, ZFP28-DT, PRR14, HDAC9, PAXIP1, FGF12-AS1, RNF41, RNU7-27P, AC006249.1, RNF183, ZNF763, DLG4, ZDHHC21, MYZAP, FMN2, DONSON, MIR6089, AL137804.1, SRRT, ZNF581, ENSG00000235743, LINC02983, CELF5,
YJU2, ENSG00000283635, DGCR2, GLRX3P1, SREK1, MAPKAPK5-AS1, SNX24, RNU6-1291P, CXorf58, RICTOR, MESP2, SLC16A12-AS1, DNASE1, TOB1-AS1, LINC00853, OXCT1, DAZAP2, AC137630.3, LSP1P2, KCNH8, EXTL1, AL138885.2, MIR302CHG, ENSG00000251569, CTB-30L5.1,
SLC71A1, CARHSP1, ENSG00000250343, ENSG00000226240, C12orf57, LOC124900192, IKZF3, ETNPPL, MON1B, FOXC2, RIC1, FTCD, SEH1L, GADD45GIP1, PARVG, LOC101926908, BTBD18, RCAN2-DT, MIR449C, BRCA2, ENSG00000278977, TRIM13, CRYM, DHX16, TNS1,
SNORA40, ENSG00000273249, RAD1, KCNIP2-AS1, ZSCAN25, CACFD1, MACROH2A1, NUDCD2, OSGEPL1, TMEM97, AC005786.2, PARM1-AS1, PNMA8A, FAM221B, FHAD1, ENSG00000216519, ZNF738, TPTEP1, CA13, ENSG00000267191, NBEA, JMJD1C-AS1, ASB8, BBS7-DT, AGAP3,
PTPN9, LOC100652967, TTPA, ENSG00000215790, SCN2B, ENSG00000273432, ZNF112, CECR2, ENSG00000239881, ZC2HC1A, RNF14, MRPL42, GPD2, DRG1, AP000317.1, AC007686.2, SMPDL3B, COTL1, AC254629.1, PIGX, ENSG00000233396, PDPR2P, NEB, DLX1, PPP1R14A,
LSINCT5, ENSG00000254979, IDE, DHRS11, SECISBP2L, OPA3, ENSG00000224988, CDK5RAP2, PHF21A, PHF5A, RAD52, MEAK7, CD247, FOS, TUBBP6, TMEM268, USP45, UBN1, DBR1, ZNF816-ZNF321P, GRM3, PUDPP3, TICRR, CLIC1, ENSG00000228624,
EPS15-AS1, TXNDC15, MIR647, IL17RD, AL161757.5, LOC101929566, CEP152, NTHL1, RNVU1-4, ZNF614, PTPN23, BMS1P4, RPL17P23, MRPL57, TMTC4, NDUFAF5, BATF, BBS12, RNU6-504P, RERG, PRRT4, GYPA, ENSG00000279840, CNTNAP2, RUBCNL,
FLCN, MED1, SNORA20B, GPSM3, NKAPD1, AC025810.1, CTB-1I21.1, TOX2, DHDH, ENSG00000227097, DCAF11, ENSG00000253813, CTU1, LYRM2, SELL, ENSG00000278922, ENSG00000215237, ENSG00000267740, LOC124904072, GNPDA2, LRRC52, AL138995.1, LRRC24, TTC31, BAG1,
ENSG00000236255, ENSG00000279812, LINC01315, LOC124900305, USP4, DAAM2, LOC105372705, CX3CL1, NPTN, XKR8, CAST, HS3ST3B1, PITPNA, PRKAB2, LINC01128, TUBA3FP, EPHA5-AS1, SLC7A9, TRABD, PSMD2, RAB11B-AS1, LDLR, AKAP11, AC005523.1, LPCAT1,
COMMD3-BMI1, GTF2IRD1P1, ICE2P2, PCMTD2, TPM1, GOLT1A, NUTM1, LHPP, WDR35-DT, LMO7, GNPTAB, YWHAG, ENSG00000234890, CDKN2A, UBXN7, RIPPLY1, MET, LOC100422453, GDF3, LZTR1, NUP50-DT, AC091820.2, AC090607.5, EVA1A, DANCR,
SNORA14B, CELSR3, TUBGCP2, SLC7A5P1, COL5A2, AL138831.2, LINC02610, ADGRL1, LSM6, LOC105374235, RPL26L1-AS1, TRIM52, CIMAP1C, ENSG00000279523, OTX2-AS1, SUMO1, ENSG00000257288, C20orf203, GAREM1, RN7SL814P, TRAJ58, SRD5A3, DTNB, CFL1P1, AL049840.6,
AC010745.2, CDK4, ENSG00000261485, SCAMP5, ASCC1, HEYL, NDC80, RRM2, AC084809.1, AC078842.1, AC073263.2, SPAG1, ENSG00000280778, ASGR1, NFE2, RNA5SP351, AGK, DIRAS2, CFAP119, PHF21B, CDC34, ENSG00000264300, PIGBOS1, LINC01697, AC004870.2,
ARL5A, SEC23A, AC013451.2, GDA, BX323046.1, ENSG00000231160, ANKRD50, RNF139-DT, DDX11L10, ENSG00000248340, GNG5, GAS5, ADAT2, MRPL32, AC135050.4, CFAP299, MPND, MCFD2, ENSG00000270332, TAB3, ENSG00000279160, NME1, SLC9B2, KAT7, MMP24OS,
TRAJ57, TMUB2, ENSG00000279748, PCNX4-DT, H2AC4, ABCB10, ENSG00000254680, IHO1, IGSF9, SNORA78, MTX1, NAA60, NAA38, ASPHD1, ENSG00000216331, BSN, SESN3, MIR3913-1, HEXA, PCGF1, KCTD14, TACR1, DCUN1D5, AP002360.2, SIRAL2,
FDPSP1, FBXO4, RNASE11, COX7CP3, GJC2, FAM219B, PPP1CB, CHL1, THSD4, CHIA, DGKE, BPGM, TPBG, ZNF71, LOC102723838, ERG28, ARPC3, ENSG00000271714, AIFM1, HOTAIRM1, ITGA8, ENSG00000279198, MIPEP, GJD4, AC027287.2,
ARHGDIA, DENND3, RIT2, ATRN, ACTR3C, ENSG00000280371, SCFD1, FAM131B-AS2, EIF1AY, MDM4, ENSG00000251552, EPS8L1, RN7SKP226, AC010733.2, YPEL3, LINC00467, ZNF185, ADIPOR1, POLR3H, TIMELESS, MEGF9, GDF15, POGLUT1, MAP1A, ZFAND1,
AP001021.3, CSRNP3, AC243829.1, JMJD1C, COX6A1, COL28A1, GMDS, RNU5F-1, ZNF22, SNORA71D, PRR16, ANKFN1, ISL1, ENSG00000226840, HSD17B4, AL392089.1, CYP4V2, KLK11, GTF3C6, UNC5B, LAMA3, CGN, BCDIN3D, NR2E3, ENSG00000227036,
RNY4P24, AC116025.2, LOC105377155, AC011243.1, CNKSR2, CTSC, RNA5SP33, ITGB1BP1, TRAJ52, SOCS3, ZNF761, USP15, AP2S1, ZNF639, ENSG00000257820, ZFY, NALCN, PEA15-AS1, ENSG00000272459, TSEN2, ZBTB49, ZNF780A, SLCO2A1, DENND10, ENSG00000260614,
LOC124900372, ARHGAP11A, CWC27, MIR5093, AC011120.1, ENSG00000258982, AC073655.1, VIM, LRRC47, ZNF552, HOXC9, FOXA1, SPART-AS1, STK32C, EEF1AKMT1, UTP23, ENSG00000238287, ZNF561-AS1, TRAPPC14, ENSG00000253852, CAMKK1, CBR4, CLDN14-AS1, SGSH, ENSG00000219666,
JARID2-AS1, LOC115308161, AC019349.1, CCDC146, PPP1CC, AMIGO2, ARAP1, AC073263.1, NUDT16-DT, ENSG00000277782, NSUN7, AC107074.1, MRPS6P1, IER5, CCT8, TSHR, NFYC, FCHO1, SAMD15, ATG4B, MTND1P25, SPATA7, IQCC, ELMOD1, FDXACB1,
HIVEP3, RNVU1-6, PTK6, ENSG00000279572, HNRNPC, TRAP1, ENSG00000244513, PSPC1, ENSG00000234206, LRRC1-DT, RPL7, AC131211.1, MTG1, TMEM128, PARG, ENSG00000274154, SEC31A, CD99, CEP112, RN7SL769P, ENSG00000196605, DCAF13, NDUFA7, LRRC30, ENSG00000257164,
SLC25A37, AC087521.1, OTX2, AMMECR1, MIR181A2HG, NUDT22, BANK1, C10orf67, SRCAP, HEY2, PABIR3, SETD1B, DDX39B-AS1, KLC1, MRPS7, ELN, UBXN7-AS1, ENSG00000229666, ENSG00000226666, LMAN2, ENSG00000239696, ZBTB9, ENSG00000225176, MLH3, ACTR1B,
DOCK4, AC003035.2, LDB3, ENSG00000234660, KIAA0586, SPATA33, HMGN4, AC009148.1, PCDHB16, SCG2, WFDC10B, RPS18P6, ENSG00000256566, CHCHD1, CBX3P2, RINT1, RNA5SP296, AC091045.1, ENSG00000235042, SMARCAD1-DT, DNTTIP2, OTUD7B, B3GALT9, MCRS1, AC139100.2,
CDC25C, NT5M, CPT1A, DPP10-AS1, R3HDM1, MARS2, AHCTF1, RHOB, PPM1E, RFPL4AP4, LRRTM2, HRK, CLDN14, SPINK2, COQ6, MIR1915HG, TMOD1, SPINT1, METAP1, C16orf86, IFIT3, NIPSNAP2, ADAR, ENSG00000264775, PDIK1L,
AC004147.5, RAD17, U2AF1L4, TRUB1, SBF2, AC023043.4, PDZK1IP1, CCDC87, RABGGTA, PTPN18, HERC4, JMJD4, ESPL1, CROCC, KCNT1, MAP4K2, ENSG00000267383, RNU6-925P, MAFB, C16orf46, HERPUD2, EXOC2, SAP130, TARS2, TRAFD1,
PSMD4, SMIM12, CIP2A, PDCD7, WEE1, ENSG00000259342, CNOT7, SNAPIN, DCTN5, ENSG00000250039, LINC00339, MIDEAS-AS1, LNPK, ADRA1B, PODXL, AP3B1, AC008592.2, ENSG00000213549, PPFIBP2, RNASEH1, AC079414.3, MT-TR, BX284668.6, RPS7P1, CCDC28A-AS1,
APH1A, PDCD11, PYGO2, ENSG00000279173, LACC1, RTL8A, ZNF836, SNUPN, LINC01134, PHKG2, RALY, AC009159.2, TDG, ENSG00000248926, SNHG7, RN7SKP134, MIR6796, MFF-DT, NARS2-AS1, SLC12A6, DRC9, TENT5C, NOMO2, TBC1D12, ENSG00000249955
